Organism: Homo sapiens
Source: Enrichr library ARCHS4 Tissues
Set type: genes most highly and specifically expressed in a cell line or tissue across uniformly processed public RNA-seq samples
Resource: http://amp.pharm.mssm.edu/archs4

Genes (2315):
CTNNA3, NOTUM, ARHGAP20, PPP1R26, CXCR6, CCDC110, CSPG4, H4C1, IGLL5, MCU, LYVE1, PLEKHA6, ADAMTS9, CASZ1, KRT4, AKR1B10, IGKV1OR22-1, MYO5C, LGALS9C, ANXA3, UGT1A6, SLC16A5, CRYBG2, RASSF7, GALNT4,
TMEM252, PHGR1, H4C13, IGHV3-73, PLN, IGHV3-41, TNFRSF6B, TP53I11, EPHA3, PLPP6, MID2, CA8, MTND4P20, CAMSAP3, MYEOV, ANO7, NXPH3, HEPH, PRICKLE2, IGHV3-23, SCARA3, FNDC1, ZBTB12, KITLG, IGKV2-26,
PCDH7, POF1B, BMX, ANGPTL1, TMEM125, SFTA2, SLC10A5, MAGEA9B, DUSP4, PLAT, FBXO32, TYRP1, DDC, KCNQ4, THY1, MUC1, IGLV1-44, RCAN2, NBEAL2, CLIC5, CPA2, DMPK, ACCS, CMKLR1, NECTIN3,
SELENBP1, NPC1L1, PRSS8, COL6A5, KIF12, AFP, KIF26A, COL3A1, NR0B2, CHGA, TRIM50, SLC4A2, NT5E, SERINC2, STYK1, CTAGE4, IGLVI-70, HOXB6, SLC25A10, DOCK6, KCNS3, MST1L, IGHV3OR16-12, IGHV3-48, EFEMP2,
IGSF3, BCL2L2, ANG, H2AC4, AKAP1, TBX2, FBXL13, KRT18, OMD, TRPA1, STUM, GIPC2, E2F8, IGHJ4, CYP2C18, FAM3B, ADAM15, ALKAL2, RFLNA, CCKBR, PXDN, FER1L4, NEO1, ADAMTS12, SNX7,
POPDC2, IGKV3-7, CXCL10, GAST, CYP39A1, CCND1, RASSF10, AP1M2, SLC43A1, IGFBP7, IGHV3-19, IGHV1-67, HAND2, IGHV3-74, GSTA3, GRP, PHOX2B, SERPING1, PDE1A, HAPLN1, RERG, AZGP1, NHERF2, KLHL13, LAMA2,
MUC17, NECTIN2, IGHV7-27, LMNA, A4GNT, SLC60A1, RNASE4, ZBED10P, SLC39A14, CXCL9, COL4A1, RAB25, SORBS1, DKK4, ARHGEF34P, RAPGEFL1, DKK2, SMPX, FN1, SLC1A7, TCIM, EFNB1, ACSS1, IGFBP2, ASPG,
COL6A3, GOLM1, DMTN, DEPTOR, TSKU, CYGB, CPED1, IRF6, CSPG4P10, HOXB8, PCDHB12, PPP1R12C, HYAL2, MTUS1, TTC12, TMEM47, COL8A2, TPM2, SAPCD2, OVOL1, FOXF1, FGB, F2RL1, HSPA12B, IL1R2,
HSPB7, KRTAP5-5, CRYAB, IGHV3OR16-8, CFH, PTPN21, MUC5B, VILL, PCOLCE, OIT3, RBP2, ENTPD7, TFCP2L1, HNF4A, CHRDL2, MARVELD1, ARHGEF17, TMEM45B, TLL1, DHRS3, CEP170B, IL17RE, RIPK3, IGKV1-12, NHERF4,
IGF2, BARX1, SUCLG2, IGKV1D-43, IL17A, ACKR3, HOXA5, PIRT, IGLV6-57, TNN, PODN, ATP8B1, ALG1L5P, ZNF423, AGT, SULT1C2, FGF7, TPSAB1, NECTIN4, DHH, KLK1, TEAD1, RHOD, ZNF572, IGHE,
FLNB, ARHGAP10, CCN2, STK39, PLXNA2, LAMB1, CWH43, SAMM50P1, AFAP1L2, IGKV1OR-2, ANO2, SYDE1, KIFC1, NPY4R2, PEAR1, LCN2, UNC5B, IGFBP6, IGSF9B, DDX60, IGKV2D-30, PARD3B, SEMA3F, PALM2AKAP2, COL1A1,
SMCO2, FGL2, PSAPL1, LRRC66, PLA2G2A, MIA, SEMA3B, OR2C3, RHOB, IGHV2-26, VCAM1, EVPLL, TNXB, H3C8, FAM177B, CD163L1, MAGI3, SEPTIN8, CRACDL, CHRDL1, SI, FBN1, ITIH2, TRIB1, ADAMDEC1,
SGO1P1, GREM2, FLT4, LGALS2, HOXC5, TRIM15, SFRP5, KANK4, LAMC2, NFATC4, IGFBP3, FGF10, ZBTB47, ITPR3, SPR, TGFA, ANGPTL2, IGLV9-49, IGHV1-3, TMEM139, CLRN3, FCGBP, ST6GALNAC5, TDRD5, PGC,
CREB3L3, DLL1, H4C6, SGMS2, SLC18B1, TPRN, SPINK1, IGLV5-48, GRIK3, MYO15B, OR7E47P, COPZ2, TMEM26, PLEK2, SLCO2A1, C1QTNF5, HOXB5, MST1R, ADH1A, UGT1A10, EFS, IL34, IGLV2-23, DUOXA1, UBXN10,
COL9A2, RPRM, ESRP2, SGCD, SGK2, SLC9A2, MUC13, ZBTB45P2, FMO2, BCHE, B3GALT5, TOM1L1, MAST2, NHSL3, PDGFD, NXPE4, PTF1A, SMYD1, IGKV1OR9-1, CHMP4C, MTCL1, AMELX, PPP1R3C, TRIM74, NEURL1B,
GIMAP6, ESAM, LRFN5, H3C7, ARHGEF28, ACKR4, TMEM92, CSRP1, GLP2R, ECSCR, DACT1, PPFIBP2, SCN4B, ITGA7, GJB2, FILIP1L, DTX4, CREB3L1, DKK3, SYNM, MRAP2, OCRL, CARTPT, SIGLEC1, FCAMR,
QSOX1, ASB2, PCP4L1, ABL1, TAS2R38, TEAD2, CNNM4, ADH1B, CLCNKA, SELP, RERGL, NR2F2, ITIH3, PCDHB4, PRSS3, S100A11P1, IGKV2D-18, LURAP1L, SH3GLB2, FHL1, S100P, LUM, RBM47, ANXA10, MYOCD,
BCAR1, NECAB3, IGLV2-33, IGKV1D-13, GLP1R, CLDN5, IGKV2D-40, IGHGP, APLNR, IGLC5, LGR5, ZC3H12A, TGFBR3, CDC42EP1, COL17A1, SPSB1, CYP2C9, MYRIP, VPS37C, KCNJ8, ARHGEF19, EPB41L1, SMTNL2, TRPC4, ARSL,
KRT89P, UPK1B, RHOV, IGHV1-46, PRR15, LGALS9B, RNF133, PRDX3P4, KLF4, OR2A7, ARSH, TSPO2, PLS1, MICALL2, NPR1, MYOC, ZBTB7C, IGKV3D-11, BIK, KCTD14, AMOT, ARHGEF16, HSF4, DMRTA1, KL,
IGHA1, APCDD1, NMUR2, RAPGEF3, AKR1C3, MMP11, SLC35D2, TMC5, TMEM176A, CDX1, FOXQ1, PCDH1, FOXA3, PIP5K1B, SPATA20, TWIST2, CXCL5, C2CD4B, UBD, CTAGE15, PTH1R, BTNL3, IGHV4-39, TRIM29, RGS5,
KCNK5, C6, TLCD3A, AHNAK2, IGLC1, KCNMA1, FGD5, GDPD3, FZD10, IGHV1-17, PTGFR, S100G, IGKV3-20, MADCAM1, DLG3, GJB4, MORN5, ERN2, RAP1GAP, ANO9, SLC5A1, ADAM33, CASP7, VIL1, TGFB1I1,
BDKRB2, PDZRN3, CDHR2, IGHA2, CIMAP1C, SDCBP2, BLNK, FIBIN, NDRG1, RPSAP70, GNA14, RAB3IL1, LYZ, PLA2G2F, WNT6, DES, FLNC, ARHGAP40, IGHV1-18, ITGB1BP2, CFTR, METTL24, IGKJ5, CHPF, FUT4,
DZIP1L, FOXS1, KIAA1755, IGKV1OR2-108, IGKV1-16, PCDHB8, AQP1, SLIT3, OSR1, ALDOB, COL5A1, STON1-GTF2A1L, ZBTB7B, SLC41A2, IGKV1D-42, RPP25, CEACAM7, GPIHBP1, GUCY1A1, EGFL6, PHKA1, INAVA, MSMB, KRTCAP3, IGLV4-60,
USH1C, CTDSP1, FHL5, SRMS, TINAGL1, KIF16B, DMBT1, SEMA3G, FAM3D, CCDC187, TRPC3, SELENOP, MYBPC1, PDE2A, PTPRR, FABP1, B3GNT6, CDH11, FAM167B, PLBD1, CTHRC1, ATP1B1, GALNT7, NR2F6, ADAM28,
GIMAP8, CDK3, NID1, SPDEF, GJA4, GSTA2, ENTPD8, REG4, TRIL, PALLD, IGKV1D-17, PLPP3, ADAMTS5, SCEL, BARX2, SLC7A2, CYP4F12, KDELR3, B3GNT3, HNF1A, ALPG, MMP10, LCN6, PABPC4L, TMTC2,
KRT13, STAB2, SLC9C1, BMP3, MMP12, RSU1P3, ACE2, RASD2, WFDC2, DRD5P1, HKDC1, CYSTM1, IGHV3-64, FAM110C, SH3RF1, PRXL2B, VWF, EYA2, GPRC5B, IGHV3-22, LAMC1, GEM, IGLV2-34, GPC4, SNX33,
CRB3, MAMDC2, TMED6, PTPRF, MS4A4A, THBS3, F5, KRT7, IGHV3-75, SLC2A10, IGLV3-21, PHETA1, CCL19, TLX2, EDNRA, STEAP1, EPS8, ENTREP1, GNG12, ECM2, EFCC1, CKMT1B, LONRF3, ASPN, IL7,
LAMB2, IGHV3-38, LTK, IGKV2-18, FAM171A1, ENC1, RPL17P19, MTMR9LP, GBP3, AKR1C4, GATA4, RAB23, HOXB4, LRATD2, PDLIM1, HMGCS2, SULF2, SORCS1, IGHV3-60, PALD1, CNTN4, NELL1, DNALI1, TSPAN8, KLK13,
TCF19, SLITRK6, CLIC6, RPL23AP42, FOXA1, ABCC6P1, IGKV1D-27, IGFBP5, SLC26A10P, HNF4G, IL22RA1, GALNT18, PTPRB, PLPP1, SH3BP4, KRT19, PLXNB3, SULT1C3, COXFA4L2, MYLK, AKR1C2, MSLN, JUP, CDC42BPG, MBOAT1,
GPR25, ARHGEF5, CDS1, RYR2, MYCT1, IGKV2OR2-2, ZBTB45P1, ITGA9, TMEM117, IGHM, IGHV1OR15-9, FERMT1, FGFR4, SLCO2B1, TMEM214, IGKV1D-16, CFI, TMEM54, CEACAM5, FOXF2, OLFML1, C7, CRISPLD2, MPZ, CTDSPL,
SHB, ATP13A4, COL18A1, TRIP10, ADGRG7, ZNF704, RORC, TSPAN9, PCDHGB3, RBBP8NL, ODAM, LGI4, PCDHB3, FZD5, MMP2, IGHV4-61, IGLV3-27, DLL4, ATP9A, IGKV3OR2-268, PKP3, RTL1, IGLV2-14, COL1A2, PENK,
HOXA3, AMOTL2, PRRX1, CTSK, CYP2C19, CDC42EP4, LTBP4, SEMA4G, IRS1, SLC5A7, EVC, IGKV2OR22-4, EXOC3L4, BMPER, NKX6-3, PLCZ1, IGLJ2, STEAP3, MUC5AC, TNS1, TRPC6, CTNND1, PCDHGB7, IGKV2-4, GPRC5D,
DRD5, MUC20P1, SMPDL3B, PCDH20, AOC3, IGLV8-61, EEIG1, ZNF436, TM4SF1, ITGB4, VEGFC, IGSF10, PDX1, OLFM4, BMP4, CD248, LRRC1, LAMB3, ACY3, EBF3, LGI2, IGLV3-16, NET1, PLSCR4, MLF2,
GATM, DAG1, COL4A5, ESRRG, HSPB6, EMILIN3, ENPP7P4, IGLC6, ZSWIM5, FAT1, IGKV4-1, LYPD6, IGLV1-40, SLC37A1, SYT13, PNLIPRP2, ANGPTL7, SRPX, ABI3BP, IGHV3-15, IHH, HYDIN2, FZD4, DIPK1C, SLC35C1,
ZFPM1, MLPH, ROR2, H4C4, CAVIN3, MTNR1A, MMEL1, S100A16, REG3A, MAGEA12, CABLES1, IFT70B, DOK4, FMO6P, VTCN1, AEBP1, OPLAH, COL7A1, ITGA6, ADAMTS7, GPR20, SLC2A12, PALM3, IL1R1, ACSL5,
IGHV1-69-2, AKR1C1, GRHL3, PCDH12, CCDC89, CCL11, SELE, IGHV3-42, SH2D4A, CNTNAP3P2, IGHV6-1, HOXD3, SPRED2, APOBEC1, RAMP2, MERTK, IGHV1-69, HDHD3, DUOXA2, RARRES1, IGHV3-35, ACHE, GPR39, FSTL3, RHOBTB1,
FOXP4, IGHV4-28, CCDC68, SPACA4, DRD5P2, SH3PXD2B, RASAL1, EFNA2, ANO1, PLA1A, RNF39, PTPDC1, TLN2, USP43, IGLV2-18, IRF8, CD177, GPA33, IGKV1-9, BTN3A3, TP73, LGALS3BP, ASB5, PLCB3, IGKV6-21,
IGKV5-2, IGHV3-49, C1QTNF3, IGKV1OR10-1, PI4K2B, COL16A1, RAB27B, EPCAM, ATP7B, TMEM229A, NPAS2, LAMA4, ORMDL3, CBLIF, HSPG2, GATA5, GASK1A, IGHV4-4, TMEM87B, HAS3, MXRA5Y, TMEM37, ADAMTS2, LIFR, COL4A6,
VGLL1, ST6GALNAC1, SMIM2, JCHAIN, H2BC10, BOC, ABHD17C, SLC6A19, FGFR3, SYT8, PDK4, PKHD1, CCL2, HSPB2, PI16, STARD13, PROS1, OR7E14P, ITPKA, CXCL3, IGHV3-21, KCNH2, SCNN1B, ANLN, RAG1,
IGKV1OR2-1, PIK3C2B, PDZRN4, NGEF, PGAP3, CPNE5, CDH19, PRTFDC1, PXDC1, POSTN, SRPX2, CASKIN2, SLC10A7, SLC40A1, REP15, CHIA, H2BC11, IGKV1-5, HSD11B2, SECTM1, TEK, OLFML2B, RAVER2, SLC22A3, CDX2,
LAMA5, TRIM40, MNX1, IGHV3OR15-7, SIX2, TST, OR51E1, CAPN13, GHRL, VWA2, IGKV1D-39, TEAD4, AADACP1, LRRC26, IGKV2-40, PPIC, PAMR1, CES3, REEP1, PGM5, SFN, HOOK1, WFS1, DPEP1, SH3PXD2A,
PLAAT2, PI3, GJB1, TGFB3, IGHV3-30, BGN, IGHV3-43, CCM2L, MTND4P19, GLT8D2, ITGA1, SYNPO, CAPN5, FUT3, DIP2C-AS1, GFRA3, PDE5A, PCDHB10, CSAG1, PTPRU, KIF13B, IGHV1-12, FOSL2, ABCG2, INF2,
ASS1, MAL2, KRT8, HNF1B, PLA2G4F, ALDH3A1, FGG, SOCS3, CANT1, EPHA7, PRRG2, PKP2, TM4SF4, CST2, FHIP1A, IGHJ1, COL6A1, LRP5, COL4A2, CA9, KLK11, ATP2C2, GOLGA2P10, DSG2, PMP22,
TACR2, NR1H4, ZNF205, MEOX2, ENTPD3, IGLV4-69, MMP1, ROBO4, BMP5, IGHV3-20, NOXA1, EHBP1L1, CILP, SPINT1, EIF1AXP2, HLA-U, CYYR1, ENTPD2, GALE, KCNK1, THRA, CFB, TRPV6, EGLN3, MSLNL,
PGA5, LOXL1, TMEM82, IGHVII-31-1, PRLR, NHS, FRZB, CDH16, THBS4, ESRRA, MUC6, LHFPL7, NOXO1, RAB19, GALNT5, ADAMTS17, PKDCC, PTGFRN, ANGPTL6, RIPK4, CNGA3, POGLUT2P1, MIR1199, FAM27B, IL13RA1,
IGLV5-45, VEGFA, SAA1, CNKSR1, FAM20C, NYNRIN, MS4A8, IGHV7-34-1, TACR1, RARB, CAPZA3, CYBRD1, PI15, ITGB6, BTC, IGHV3-52, RSPO3, ANKRD22, CUEDC1, CALML4, CTSE, KERA, CPA3, TBX3, PRPH,
LRIG3, FMOD, ACTC1, IGHV3-71, ADAMTS1, LDHAL6EP, CXCL11, IGHV3-66, APOB, TLX1, HOXA4, H2BC9, IGHV3-13, TSPAN15, SP6, EPHA6, HMCN2, SOWAHB, EDIL3, PDGFRA, CCDC190, CD9, SOX17, SLAMF8, GLI1,
A2M, HIP1R, SCARA5, LRRC31, RELL1, TIMP3, PNOC, HTRA1, CKM, MUC3A, SVIL, ACKR1, MTMR11, OMP, ATP4A, DAAM2, CST1, APLN, PCSK9, GPAA1P1, ZNF511-PRAP1, CBLC, PGA4, IGLV1-50, TNS2,
TNFRSF17, GRB7, TENT5B, TESC, B3GNT9, GRHL2, RNF186, MKX, IGHV3-63, ARHGEF10L, SH3BGRL2, IGHV1OR15-4, BHLHA15, RAI2, LHX6, RNF183, IGLV1-47, SLC27A3, RAMP1, IGKV2D-24, CASP12, ZFYVE9, SOX10, KIF26B, GPRIN2,
H2BC17, LTF, TENT5C, DIO2, ZNF239, APOBEC2, OLFML2A, EPHA2, SIX5, ARHGEF35, SEMA4B, PCDHGA4, SCUBE2, MOGAT2, GPC3, PLIN4, MGAT3, CRYBB3, KLHDC7A, CNOT12, MMRN1, HTRA3, IGKJ4, TGFB2, ANTXR1,
AGRN, RET, SLC9A3, RAB20, MDFI, PLVAP, SYBU, MBNL3, JPH2, HOXB3, AGTR1, IGLV4-3, PARVA, PTP4A3, ABCC3, CRACD, ISM1, IGLJ1, IL20RA, BMP6, HOXD1, IGLC7, PCDHB15, SLC22A23, PRDM6,
REG1A, COBLL1, SLC13A2, KRT20, SFRP4, THSD4, DHCR24, IGHV2-5, BSPRY, IGHV1-14, SLC29A2, KIAA1217, ANKS6, SEMA3C, SLC45A4, PLEKHG7, EDNRB, IGLV2-8, FXYD4, HR, IGKV2D-26, ALDH1A3, EDN3, CAPN8, COL10A1,
FUT2, SLC6A2, CMTM4, CA3, RASSF6, GC, IGHG3, PTPRH, IGKJ1, MAP3K6, IGHG1, HMGN2P15, HTR1B, CEACAM18, IGKV1-37, MEIS3P1, IRAG1, PCDH18, PERP, CLDN7, IGHV3-62, ADAP1, PAX9, FBXL22, PRUNE2,
CYP7B1, ADGRA2, RGMB, CH25H, SEL1L3, HGD, ATF3, TMPRSS2, NKX2-3, C1S, SHC2, FBP1, IGHV1-45, LRRC15, OSR2, SMIM24, SMOC2, TAFA4, GSTT2B, ARFGEF3, IGLC4, BICDL2, ERBB2, PIK3C2G, LGALS3,
SERPINA1, MEDAG, FZD8, IGKV1OR2-118, TMEM63B, ARHGAP24, ZNF385B, FOLR2, DNMBP, DDR1, ZDHHC1, CAPN9, TNK1, KCTD12, IGHV2-70, SGCA, HPN, IL1RN, TP53I3, SPTSSB, OR2I1, IGKV1D-8, IGLV3-19, LRATD1, GALNT12,
NIBAN2, SRC, VWA1, BACE2, CDR2L, PDGFRB, RRAS, PLXNB1, ARSJ, ADAMTS15, MCAM, KRT8P7, CD24, PDE1C, PLEKHG1, HRCT1, PARM1, P2RX2, UNC13B, ARHGAP42, TEAD3, FBXW10B, PLA2G10, ANKDD1B, EDAR,
EFNA1, ALDH3B2, BTBD3, SOD3, SERPINA4, EFNB2, RDH10, SEPTIN10, EGFR, MXRA5, SPON1, UGT2B15, GKN2, STON1, ORM2, IGHV4-34, GPD1L, AMBP, ESRP1, IGKC, PTPRK, ADGRG6, AKR1B10P1, IGKV3-11, LRRIQ4,
LAD1, PLCH1, CMA1, PTHLH, HDAC1P1, CYP2AB1P, ITLN1, PKHD1L1, FOLH1, CAVIN1, IGLVI-56, PCDHB18P, ARHGAP6, PLEKHA7, IGKV2-24, PRDM16, AKR7A3, EVPL, NCKAP5, CD207, MEIS2, IGFALS, DEFB1, ZCCHC24, NR3C2,
FXYD3, EPPK1, DOCK1, HOXD9, CYP4F24P, MMRN2, RAP1GAP2, SULF1, FCN3, ONECUT2, EGFLAM, MATN2, DQX1, C1orf116, LTBP1, LRP4, JCAD, OR7E22P, CYP2J2, RDH12, ADGRL4, IGHV1-58, ADGRL3, CENPB, CAPN6,
CHRM2, MYZAP, CCL14, PRSS35, DPYSL3, CCNO, ADAMTS14, PRSS12, MEP1A, HOXB7, PRSS22, EHF, TMC4, MCIDAS, IGLV3-10, ACOX2, KCNE2, MYRF, LYPD2, IGHV3-25, IGHV1-24, TSPAN12, GATA6, SPINK7, TMPRSS4,
IGKV1-17, IGHV4-59, LAMA3, KCNH8, NRARP, MKI67, BCL6B, FREM1, CCN1, CDC42BPB, MMP23B, KIRREL1, IGLJ3, C1QTNF1, CLDN18, ADGRG5, IGHV4-55, HSPB8, NMU, MRC2, LPAR1, AMER1, KDR, AGR3, ABCC6P2,
DERL3, CLEC3B, ABCA12, SCN7A, IGLV1-36, IQGAP3, ADH7, ARSI, CES1, IGHJ2, MYL9, CRIP1, IGKV1-8, PTPRN2, H2BC12, FBLN5, TNC, TJP3, SMO, CCL20, ARHGEF25, TGFBR2, PLAC9, SPRY4, TLE2,
ITGA8, B4GALT2, IGHJ5, PODXL, WNK2, PLA2G4A, CAB39L, FXYD1, RRBP1, PDGFB, IGHG4, TDRD10, TSPAN18, EPS8L1, PDZK1IP1, SLC39A5, HIC1, SMIM22, NWD2, RBPJL, SMTN, SLC44A4, TCN1, VSIG4, PPL,
KRT8P8, COX4I2, CYP4X1, MISP, TACSTD2, MYOF, KCNE3, ADCY6, C3, KPNA7, BMP2, MPZL2, MYO1A, FOLR1, KANK2, IGKV2-30, SCML2P1, PHETA2, MGAM2, CPXM2, UGT2A3, ADIRF, CFL1P3, CRYBG3, COBL,
RHPN2, LRIG1, LRP11, RNF148, ADCY5, PACSIN3, STXBP6, NID2, SLC39A7, AXIN2, CXCL17, PPP1R12B, TTC39A, MROH3P, ASAP3, KAZALD1, PTGER1, LRCH1, PYCR1, CA2, IGLV5-37, FPR3, SPON2, PRR15L, TAC3,
HOXA2, EPAS1, EPHB4, TMEM100, ADGRL2, NGFR, IGKV1-33, MYH11, TRIM10, SERPINA5, TMEM176B, FBXL7, LY6D, DYSF, INPP5A, RSPO2, PLEKHS1, PROM1, ZDHHC11, RGL3, LDHD, ACSS2, IGHV1OR15-6, ERRFI1, SEC16B,
MUC4, SLC12A2, SSC5D, TMCO4, TPPP3, PPP1R14D, C8A, KRT24, ACVR1B, RGS1, PDLIM4, SPATA18, ADH1C, ISL2, CKMT1A, SLC16A14, MMP14, NTF3, TJP2, NEUROG3, AHCYL2, HPGD, DENND2B, TSPAN2, EXT1,
FUT9, TNFRSF11A, CYP2W1, RBPMS, EIF2AK3, PNCK, DCN, IGLV2-5, SH3RF2, KLF2, TFF1, ABCA8, STAB1, SLC45A3, AK4P1, TRL-AAG2-3, TFF3, KCNN3, GPR160, LSR, BPIFB1, TM4SF5, SSTR5, IGHV3-79, SLC26A9,
CDC42EP5, ALDH1A1, GPRC5C, SERPINB5, SOWAHA, MGP, BOK, CHRM3, AFAP1L1, ERBB3, TMEM238, ANKRD65, MMP23A, SH3D19, GPC6, CLEC14A, SPINK5, ELF3, INPPL1, CHRNA3, MRC1, IGHV3-72, IGKV1OR2-9, MRGPRF, HYAL1,
NPNT, EMILIN1, ACTL10, IGKV3-15, RHOU, SLC24A3, MAOB, THSD1, KALRN, ME3, REM1, IL36R, MYO1D, CACNA1H, RAD17P1, HBEGF, RETSAT, PCDHB5, MFSD6L, TSPAN11, MMP28, IGKV1OR1-1, IGLV1-41, ID1, BIVM-ERCC5,
CCKAR, FNDC5, IL33, SOSTDC1, ADAMTS8, CYP3A7, CACFD1, CSF1R, MMP15, SLC5A9, ISLR, PCDHB7, NR2F1, GAS6, RNF128, CNN1, CRACR2B, PSCA, TM4SF18, EPB41L4B, FAHD2P1, C4A, GDF15, TBC1D9, NR1I2,
GAS1, ACTA2, ZDHHC23, DSG4, EDN1, THEM6, CKMT2, LIPM, ITGB3, PPARG, RTL3, HBA2, ADGRF5, SERPINH1, TSPAN13, GCNT1, CALD1, LRRC17, NFIX, LPAR5, DEGS2, FGFR2, ARL14, TFF2, IGLV3-25,
AADAC, IGKV1D-37, IGLV1-51, IFI27, FER1L6, LIMS2, NOSTRIN, C1QTNF7, ENPP7P11, IGHV3-53, SPARCL1, COL5A2, PABPC5, ROR1, CCDC3, ZNF768, IGKV1-27, MMP7, NDNF, PIWIL4, AMPD1, MEOX1, ACVRL1, FAM13C, ZNF703,
IGKV3D-20, C1QA, MT1G, MXRA8, SLC52A3, VEGFD, LARGE2, ACTG2, BTNL8, RPE65, TGFBI, ZDHHC11B, LFNG, FGA, PITX1, CAV1, LLGL2, DPT, PIGR, C1QB, SP5, XPNPEP2, HEYL, PPARGC1A, STX19,
THBS2, DSP, MAB21L4, C1R, SOX21, TAGLN, UNC5CL, CIB4, IL17REL, MOGS, CACNA1C, IGKV2D-28, PRKG1, MT1H, IGLV7-43, TXNDC5, ZNF503, SMAD6, XK, ACER2, PLEKHA4, EMID1, RSPO1, RHOJ, TANC1,
IGLV2-28, IGLV7-46, IGLCOR22-1, MST1P2, MMP3, GOLGA2P7, SACK1B, ADRA2A, AHNAK, WIF1, COL15A1, IGKV1-39, ANGPTL3, ELMO3, PLXNB2, RGS7BP, GKN1, ACSM1, ERICH5, TNFSF13, MT1E, STARD10, SOX18, ALB, CLDN4,
VIPR2, ETV7, CLCA1, PRIMA1, IGKV3D-15, KIT, RTKN, CYP2S1, FOXI1, GAREM1, SACK1E, CLDN1, ARHGAP18, PLEKHG6, TCEA3, JAG1, PLD2, LMOD1, GIPC1, PGA3, GCOM1, CTAGE8, CD93, MALRD1, PDE3A,
GFRA1, TRIM31, SPRR3, LRRC32, MT1M, IGKV1-6, AQP5, EMP1, BLOC1S5-TXNDC5, IGHV7-56, LDB2, TPPP, SLC6A14, NPY4R, SLC9A1, H2AC21, AGR2, CPZ, LGALS4, TMEM238L, CLUH, BCL2L14, MAS1L, AXDND1, RBPMS2,
SDK1, CXCL13, FBP2, OLFML3, CXCL12, PLCB4, DOK7, COL14A1, IGHV3-47, IGHJ3, GAL3ST1, IGHV1OR15-2, YBX2, ELF4, COL13A1, H2BC3, NBL1, HTR2B, PROM2, IGLC3, SSH3, H2AC8, SACK1D, FOXL1, PODXL2,
ENGASE, PDIA2, IGLV3-1, FGFBP1, EPHX1, IGKV1OR2-6, PGAP4, GLYCTK, HDC, RARRES2, PITPNM3, TCF21, IGKV1-13, H2BC14, ARHGEF37, KDF1, KCNQ1, LGR4, FBLIM1, GJB3, TLE1, FBLN2, F10, FAT4, CYS1,
IGKV1D-35, TNFRSF21, TRABD2B, CCL15-CCL14, IGHV3OR16-9, COL23A1, FABP4, CCL18, GPER1, SYTL5, B4GALNT3, F2RL2, LMO7, F13A1, SFRP2, GASK1B, UGT8, BCAS1, KRTAP5-2, TMT1B, RAPGEF5, MTARC2, MUC2, IGHV3-65, SAMD13,
LIPF, SNAI2, COL9A3, IGKV3D-7, EPS8L2, CD79A, SYNPO2, ATP4B, NKX3-2, KLHL25, FZD1, SEMA3E, IGHV4-31, FGF20, EBF4, MGAT4B, RAB7B, RASIP1, CTSO, CTSH, GPR34, SERPINA3, IGKV2D-29, BCO1, DAB2IP,
LRRC10B, HEPACAM2, IGKV7-3, SPNS2, IGSF9, WSCD2, IGKV1D-12, KRT8P47, TRAF4, SPRY1, KRT6B, THBD, SULT1E1, LRRC75B, CEP55, PPP1R14A, APOD, RAMP3, BATF2, DDAH1, OVOL2, SERTM2, EPHX2, PCDHGA2, IGLV2-11,
LIPH, PPIAP10, SLC28A3, SERTAD4, SHISA3, GSTM5, GMDS, IGKJ2, TMEM51, DUSP16, MLN, PRSS16, HPSE2, CLDN23, FKBP10, ENPEP, IGHV1-2, C1QTNF3-AMACR, FAM149A, MOXD1, AQP3, OGN, MYRFL, NRTN, GALNT3,
SLC38A11, RHBDF1, TRIM47, CASQ2, TMEM61, IGKV2-29, RALGAPA2, IGLV10-54, FYCO1, NQO1, GSN, ERLN, ARHGEF11, DUOX2, MYH14, ADAM9, ISY1-RAB43, TPSD1, TM6SF2, PPP1R1B, IGHJ3P, FA2H, IGHV3OR16-13, SCARF2, APH1A,
FLRT3, PRSS1, FDCSP, ASCL2, HID1, SORBS2, RASL12, EPHB3, VSTM5, TPM1, IGHG2, IGKV1OR2-11, CARD10, AHSG, IGHV3-11, MYO7B, SHROOM3, PM20D1, KLF5, IGLV3-9, TMPRSS3, TMEM171, AFM, IGHV5-51, GSTA1,
CYBB, STS, SCNN1A, CDHR5, GBP1, SDC1, ALKAL1, MUSK, VSIG2, MUC16, CHST3, SACK1H, FBLN1, EFEMP1, TGM2, SDR16C5, OR7E91P, RNASE1, MYO1C, H2BC18, COL2A1, EXOC3L1, SLC26A7, ZG16B, PDLIM3,
YAP1, MUCL3, CDC50B, UNC5C, MECOM, FUCA1, MYO5B, NRK, SDC4, CLDN3, GPX2, BTBD16, ST14, NUDT12, IGHV1OR16-1, AVPR1A, VANGL1, IGHV7-81, BAIAP2L2, BNC2, IGHV3-7, WLS, CD164L2, HOXD8, ZNF300P1,
LTO1P1, MFAP4, IGLV1-62, ITPKC, HMCN1, THSD7B, ZNF444P1, CTSZ, ZBTB42, CDH1, KRT8P32, AGTR2, CCN4, CHST15, KLK12, MPEG1, NTN1, SSTR1, CCL24, ABCD1, GPR153, IGKJ3, ELN, GFUS, CGN,
MET, FGFRL1, IRS4, SHISA6, IGFBP4, COL12A1, IGKV2-28, DCHS1, PTGER3, SSPN, FAM162B, HMGA1P5, PARD3, APOA1, SVEP1, MAOA, HOXC4, CDH5, ADAMTSL1, IGKV6D-21, COL22A1, C4B, TMEM98, INPP5J, GJA5,
LYPD6B, BAIAP2L1, P2RY14, ASAP2, ISL1, DCHS2, ZNF214, MAGEA2, SLPI, CLDN2, GPRC5A, OTOP3, ELAPOR1, A4GALT, OSBPL7, CHL1, AMTN, MFAP5, BNIP3P4, IGHV3-6, VAV2, TDO2, COL6A2, ALS2CL, EPN3,
OTC, IGLC2, IGHV3-33, TPSB2, SST, SLC44A3, POU2AF3, SLCO1B3, GRK5, ADTRP, VIP, IGHV3OR16-15, FOXA2, PLEKHB1, SMPD3, HABP2, CEACAM6, EPS8L3, HPDL, C1QC, PCDHGB2, GLOD5, TOX3, CHSY3, ZNF57,
CCL21, TC2N, FSTL1, COL21A1, IFT70A, SGSM3, SPATA12, RAB17, TSPAN1, GOLT1A, ARHGEF15, JAG2, RARG, ADCY4, VSIG1

Gene set: GASTRIC TISSUE (BULK)
